congenital stationary night blindness 1A
Xenopus laevis, Alliance of Genome Resources disease annotations

A congenital stationary night blindness that has material basis in mutation in the NYX gene on chromosome Xp11.4.

Identifier: DOID:0110870
Synonyms: congenital stationary night blindness 1A, X-linked; congenital stationary night blindness, type 1A; congenital stationary night blindness, with myopia; CSNB1A; CSNB, complete, X-linked; myopia-night blindness
Parent terms: is a congenital stationary night blindness; is a X-linked recessive disease
Evidence codes: IEA electronic annotation

Associated genes (2):
- nyx.L (nyctalopin L homeolog): implicated via orthology, IEA based on NYX (Hsa)
- nyx.S (nyctalopin S homeolog): implicated via orthology, IEA based on NYX (Hsa)
